GPR78
Homo sapiens, miEAA, miRTarBase mature

microRNAs (11):
hsa-miR-1228-3p, hsa-miR-6800-3p, hsa-miR-30d-5p, hsa-miR-377-3p, hsa-miR-8485, hsa-miR-181a-5p, hsa-miR-199a-5p, hsa-miR-6758-3p, hsa-miR-329-3p, hsa-miR-362-3p, hsa-miR-181d-3p
